Set: TG(14:0/20:2n6/24:0)
Species: Homo sapiens
Database: Harmonizome dataset HMDB Metabolites of Enzymes
Link: http://www.hmdb.ca/metabolites/HMDB42577
Set type: metabolite
Association: protein-metabolite associations by manual literature curation
Measurement: association by literature curation

Genes (34):
APOA1 APOA4 APOA5 APOB APOC3 APOE CD36 CEL CES1 CETP CPT1A CPT1B CPT2 DGAT1 DGAT2 LIPA LIPC LIPE LIPF LIPG LPL MGLL MOGAT1 MOGAT2 MOGAT3
MTTP P4HB PLB1 PNLIP PNLIPRP1 PNLIPRP2 PNPLA3 PNPLA4 SLC27A1
